Inactivation, recovery and regulation of the phototransduction cascade
Homo sapiens, Harmonizome dataset Reactome Pathways 2024

Link: https://reactome.org/PathwayBrowser/#/R-HSA-2514859
Set type: pathway
Association: protein-pathway associations from curated pathways
Measurement: association by literature curation

Genes (33):
- FNTA (farnesyltransferase, CAAX box, subunit alpha)
- CNGA1 (cyclic nucleotide gated channel subunit alpha 1)
- GUCY2F (guanylate cyclase 2F, retinal)
- GRK7 (G protein-coupled receptor kinase 7)
- PPEF1 (protein phosphatase with EF-hand domain 1)
- GRK1 (G protein-coupled receptor kinase 1)
- CALM1 (calmodulin 1)
- GNB1 (G protein subunit beta 1)
- CAMKMT (calmodulin-lysine N-methyltransferase)
- GUCY2D (guanylate cyclase 2D, retinal)
- NMT1 (N-myristoyltransferase 1)
- SAG (S-antigen visual arrestin)
- FNTB (farnesyltransferase, CAAX box, subunit beta)
- GNGT1 (G protein subunit gamma transducin 1)
- GRK4 (G protein-coupled receptor kinase 4)
- METAP1 (methionyl aminopeptidase 1)
- RCVRN (recoverin)
- RHO (rhodopsin)
- CNGB1 (cyclic nucleotide gated channel subunit beta 1)
- GNB5 (G protein subunit beta 5)
- PDE6G (phosphodiesterase 6G)
- PDE6A (phosphodiesterase 6A)
- GNAT1 (G protein subunit alpha transducin 1)
- METAP2 (methionyl aminopeptidase 2)
- GUCA1B (guanylate cyclase activator 1B)
- RGS9 (regulator of G protein signaling 9)
- GUCA1A (guanylate cyclase activator 1A)
- PRKCQ (protein kinase C theta)
- RGS9BP (regulator of G protein signaling 9 binding protein)
- PRKCA (protein kinase C alpha)
- PDE6B (phosphodiesterase 6B)
- GUCA1C (guanylate cyclase activator 1C)
- NMT2 (N-myristoyltransferase 2)
